Factor: FOXA3 (forkhead box A3)
Species: Homo sapiens
Database: ChIP-Atlas target genes
Method: ChIP-seq peaks within 1 kb of the transcription start site, averaged over public experiments; at most 1,000 genes are listed

Genes ranked by mean peak score (1000):
VILL, WDR48, SCN11A, FCHO2, PCMTD1, HIBADH, KLHL18, KIF9, ZNF451, NPAS4, TRIB1, SLC45A4, KIAA1586, ELAPOR2, TPRG1L, SULT2B1, EAPP, EPS15, SIRT4, HACL1, BTD, SZRD1, TNFAIP1, IFT20, MTRNR2L2,
IQSEC3, NKAP, TBL1X, ELOF1, XKR7, ZNF282, KRT18, DUSP11, TCP11L2, EZH1, FAM13A, HBP1, YTHDC1, RNF213, SAXO2, EFL1, CPOX, LSR, MSH2, CBFA2T2, ECT2, S100P, PNPLA7, ARCN1, JADE2,
ETV5, ZNF182, SPACA5, HTR5A, FAM53C, CDC25C, CBLL1, NOP14, GRK4, DHX40, PHF3, ENOX2, LFNG, CEP295, EXOSC2, PRKG2, MTRNR2L8, PCNT, C21orf58, CITED2, YIPF4, OSBPL6, PLEKHM3, MAP3K13, PRAME,
MAML3, MCM6, ABT1, MARCHF8, P2RY6, H4C3, PIH1D1, TXNIP, AGO1, RBFOX2, LNPEP, RIF1, VNN3P, TDP1, EFCAB11, MBNL2, GDF15, WDR46, PFDN6, INTS1, MTMR14, WDR74, CTSF, DNMBP, UAP1,
NBR1, NGEF, TMEM167B, L1CAM, HERPUD1, RPL31, FGA, RHOH, PPT2, SELENOP, NR0B2, HAL, C11orf24, SRARP, FBXL18, MACROD1, ZBTB2, MCM7, AP4M1, CELSR3, GRAMD1A, CNTROB, SLC35H1, TFAP4, C4BPB,
NEK7, BCAS3, PI4K2A, NUB1, TRIM44, PRRT1, TMEM98, DAGLB, F7, ATL3, ZNF510, CPLX2, AKAP1, RALBP1, ATP6V0E1, IL15RA, CXCL8, EPC2, UGT2B10, FOXA2, MAPRE2, JUNB, TTC3, TIMM13, C2,
CDK12, MRPL40, HIRA, KIZ, EEF2K, HNRNPF, RCL1, CYBA, CLGN, CREBL2, ZNF408, ARHGAP1, CRK, ABHD4, EXPH5, BARHL1, BLTP3B, ARIH1, SORT1, ZFP36L2, MCCC2, MYADM, FABP1, NRL, DCAF11,
CRLS1, PRRT1B, APOA2, ABCA5, SEMA4G, INTS5, DMXL2, PSMD7, MAZ, PRR3, HPCAL1, GNL1, SLC16A3, RETREG2, CNPPD1, UBE2B, CDKL3, ZNF250, MANBA, RCC1, TGIF1, STX18, ANKRD1, PHLDA1, FRAT2,
PIK3CA, RAB37, REPS1, LRMDA, DNPEP, RHBDD1, SLC44A1, EXO1, RNF26, DLC1, TTI2, FRAT1, STRIP1, SOX12, HPCA, PGC, XRN1, COMMD3-BMI1, COMMD3, TK1, DDX19B, TMEM140, SLC39A7, RXRB, CIC,
SLC39A10, EPHA10, GANAB, GLRA1, GHRL, ZER1, TRMT61A, TBC1D17, AKT1S1, GSTO1, SYT1, ATG2A, ARHGEF10L, E2F6, KDM6A, DYNLRB2, NFILZ, AHCY, UBALD2, TANK, KLF9, ATF2, KLKB1, SPATA2, GRK7,
UBASH3A, TTC34, KANSL3, RNF212B, MARCHF6, FGD4, GLO1, DTD2, KCNMB3, B3GALNT2, EFNA1, APOL2, CCNDBP1, TTPAL, TBC1D15, MOK, TBX18, NDUFAF6, CCNE2, SF3A3, STX16, UBL7, RANBP3, LOC388282, ZSWIM4,
LCORL, AHCYL2, FIS1, ZCCHC7, SPPL2A, AIP, KRAS, ASNSD1, ASDURF, UBALD1, CHGB, ERLEC1, ASB3, GOLT1A, HIPK1, SPAST, FUT5, MAPK8IP2, TRAPPC12, SEC14L1, IRS1, SF3B6, FAM228B, LRRC8B, SBDS,
PSMD3, HBQ1, CCDC174, NEURL2, CTSA, KATNA1, MFF, SPIDR, ZNF585A, AASDH, TFF3, LARS2, ENOSF1, EIF2S2, LIN52, ALDH6A1, NUP153, HID1, DNAJC12, SRRM3, PCNP, TMEM123, NAT8, MDM2, IRF9,
NOL7, USP54, ASXL2, ZNF148, APOB, CYB5R4, SF3B5, ARIH2, XPO7, C4BPA, HEXIM1, AJUBA, SSTR5, SLC7A6, RICTOR, NEDD4L, NLRC4, CSTF1, AURKA, DNAJC11, KLF5, ZNF233, WDR36, WDR20, HSP90AA1,
CPVL, HEMK2, CDK5RAP1, KLF11, XAB2, GABPB2, UTP14C, PPP1R15A, BMS1, MRPL21, IGHMBP2, NCOA5, SDR39U1, MTF2, MANSC1, ZNF487, H4C12, ZNF17, NUF2, PRMT5, SOD2, INTS12, GSTCD, PCNA, GLTPD2,
HNF1A, GIPR, CRBN, ZBTB40, MSH5, CCNP, HK1, COL21A1, SYN3, ZNF292, CFB, CALD1, ZNF444, HPR, BKGD, RANBP2, NPM1, CFAP126, PRKN, PACRG, LRRC59, MGST2, HP, SLC29A3, SH3D19,
TIA1, SERINC3, GTF3C3, NME1-NME2, NME1, MED23, GRB7, F2, BAIAP2, KIAA0319L, TFB2M, CNST, EIF2B3, WASHC2C, MBTPS1, AKT2, NPPB, TTC14, COQ8A, RPS20, INKA2, GET4, SLC25A36, KLF7, CD109,
LHFPL5, CCL20, TBX3, ARID5B, SHF, GTF3C2, FANCI, STAT3, NPAT, ATM, RPS3A, TELO2, DUSP10, VTA1, NMBR, DNAJB12, UBQLN1, SEPTIN9, HNMT, LRP10, DAAM1, CNOT2, PCBP1, CCDC59, EVI5,
BTBD8, ARSB, R3HDM2, TBC1D19, RAB5IF, RPL22, PPARGC1A, TBCB, POLR2I, MAPK8, FANCD2, SSBP1, FOCAD, ZNF484, NR2F1, TOP3B, LRRC37A3, HYAL4, HES3, EIF4EBP2, IPO4, OGDHL, NDUFAF5, ESF1, DSTYK,
STARD10, PIGK, FCHO1, NUP214, SCAF11, PRDM11, KCTD3, RPS7, FOXD3, EIF2AK1, C1QTNF6, SPART, NDUFS3, KBTBD4, NEMP1, PKP4, USPL1, SGTA, HMGB1, NEDD1, NBPF1, STAG2, DHTKD1, TIPARP, HDAC2,
DENND5B, HPN, DBT, TMPRSS12, PEX3, ADAT2, THNSL1, CX3CL1, TRIM23, TRAPPC13, SHLD3, RHOBTB3, SERPIND1, IL1RN, C18orf63, NSFL1C, ITGB5, CFAP43, AARS2, TMEM242, SHLD1, ANKRD65, CEP68, ABCA3, G2E3,
SERPINF2, EIF2D, ZBTB25, ZBTB1, RFFL, ISG20, TTR, SEC14L5, LDLRAD4, CCNL1, LAMP1, TP53INP2, DPY19L4, SGK3, PRDX3, KRTAP3-1, FOXQ1, ELF2, BPNT1, PCGF5, CA1, GCFC2, ING3, RABGAP1L, H4C11,
EPRS1, ATP6V0B, TMEM232, DUSP22, PIWIL2, NAB2, FYB2, SPINK1, SLC30A4, FRA10AC1, SPAG1, CPSF4L, CD55, POLR2J3, CDCA7, CERS6, KIF25, DBP, IFT38, BTG1, SNAP25, PCBP2, TNIP1, TIGD2, ECH1,
POLR3E, OTUD1, ETV4, RBM28, PRKCD, TXNRD2, OPA1, H2BC11, H2AC11, WDR45, PSMD9, HPD, PPIG, FNIP1, EPB41L4B, FMNL3, DSC2, TMEM222, UHRF2, UFD1, STAT1, CDC45, SPTLC1, FBXL3, TRIP4,
PELI2, HMGA1, RNF130, CWC25, CCDC88A, ATF6, GLYATL1, CCDC146, DUS2, DDX28, COLGALT2, A2M, ZSWIM3, ACOT8, EPS8L2, DGAT1, TRADD, FBXL8, DACT3, DDX1, SRP54, ARHGAP24, NTSR2, KIAA1958, HSDL2-AS1,
WTAP, FBXL4, AHSG, CHIC2, RAPGEF3, MRPL44, MRPS31, UTP11, TACO1, SULT1A4, SULT1A3, RPS13, SERPINA11, CUL4B, KDM1A, ZNF383, AKAP10, PDHB, TRMT2A, RANBP1, DSP, ALG1L1P, RBM41, ZGRF1, LARP7,
NDUFAB1, FOXJ3, PIK3R3, DCP1A, AP3S2, NCAPG, DHRS7B, CNOT11, SSNA1, ANAPC2, HAVCR1, TBC1D13, NKIRAS1, ATAD2, TMEM9, EMC8, COX4I1, RAD54L2, TOR1AIP1, SLC39A3, DMPK, POLDIP3, MYDGF, MTIF2, DYNLT2,
ERMARD, COLEC12, SPOP, ING4, CDC16, ABCC2, NR1D2, CCDC91, NR1H3, NCOA7, ACP2, JAK1, VGF, PCMTD2, CCDC66, NAA38, CYB5D1, PLPPR1, PSMB2, METTL24, LAMTOR5, ZCWPW1, MEPCE, MDP1, UGT2A3,
SLC17A2, TMC6, CDIP1, RABGGTA, UBE2Q1, PIF1, PTK2B, LMO7, GMCL1, LLGL2, ATP5MC2, ATG10, ACAD9, PJA2, CYP2R1, BAZ2A, DHRS3, H4C15, H4C14, APOM, TEFM, SLC51B, ZSCAN30, PUM2, NHLRC1,
CA5A, TMEM179B, UCHL5, SNRPB2, RO60, BCAS2, CMSS1, RPL5, BACH2, TPP2, RBBP5, NRBF2, TRIM74, NOL11, GBP3, C8B, CFAP54, CDC73, MRPS15, BDH1, PPP4R3B, MMUT, CENPQ, RPL27, PRICKLE4,
MRPS23, FRS3, FAM227B, DTWD1, SLC25A10, TMEM59, RRP1B, HSF2BP, VAMP5, INSIG2, CYP4F3, UBA52, RPTOR, IDH3B, CCDC107, NUP54, GDAP1L1, ANKS4B, GPR108, SNX17, PGRMC2, EIF2B4, CMTM6, NFE2L2, ZNF212,
FAM107B, RPH3AL, CLCN7, RMDN2, ILF3, STK25, DHDDS, SCRN3, PSMF1, CIRSR, C17orf58, AURKB, ZNRF1, USP14, WRN, TRMT61B, PURG, CTNNB1, BTBD1, PPDPF, NR1D1, GCKR, FNDC4, SNRPB, PNP,
PIP4P2, IBA57, HEXA, TAMM41, STMN3, SLC39A1, KLHL12, CREB3L4, BROX, AIDA, NDUFS7, IKBIP, DEK, CTSL, ARRDC2, APAF1, CNTRL, INO80C, VPS52, SRP19, RPS18, CRY2, RFC1, NEBL, YARS1,
TIGD1, S100PBP, PHLDB2, EIF4E2, PCIF1, SRFBP1, SAYSD1, PARL, ATP5MC3, YAE1, NABP1, KDM3A, HES6, TCAF1, PLD6, RBM45, PPARD, CCAR2, MED15, CYP3A43, TMEM101, SURF6, SLCO1A2, DNMT3A, DIPK2A,
C5, RBSN, ZCCHC9, FASTKD1, FAM8A1, CHD1, G6PC3, CSDE1, EXOC2, ASB8, PGBD5, C4B_2, C4B, UGT2B4, PTPRN, HINT3, EXD1, DHRS4L1, CHP1, ZBTB38, USP49, DENND2B, C3orf86P, BCL7C, PUS10,
PEX13, TMEM106B, SMG1, FGL1, COMMD2, RPL37, LARP1, IGBP1, LDAH, DHX8, ANKRD36B, SYNJ2, SRPK1, SHANK2, UGT2B7, CRADD, DYNLT4, DYNC1I2, BTBD19, ZNF84, SCAND3, TAF10, SERPINE1, RTF2, EIF4H,
ZFX, TF, PRDX1, DIABLO, ZSCAN12, SRI, G6PC1, ZMPSTE24, MARCHF7, CEP350, ARHGAP45, ZNF280D, ARL14EP, UROC1, SLC25A13, HERC3, ZCCHC8, TSG101, SNRPE, SLC7A6OS, RNF39, PRMT7, KCND3, TGFBR2, NDUFAF1,
LYZ, SLC22A10, PIK3C2B, MRPS14, CLK1, TSFM, PICALM, GOT2, TEKT1, OXSM, NGLY1, ANXA7, ANK1, ZFP30, SMIM12, S100A13, NOC3L, MST1, CHTOP, VPS29, TANGO6, RAD9B, POGLUT3, CHRM3, RSRC1,
PPT1, MGA, KIFC3, IRF2BPL, EIF3B, DDX18, TRIAP1, GGACT, ALG10B, SAR1B, URGCP, UBE2D4, UBR4, RBM12B, MCM10, TMA16, IFT46, HLF, TERF2IP, KARS1, FBXO4, SLC33A1, CHN2, GNG4, AQR,
IFT56, TSPAN10, NPLOC4, SLC25A51, PLXNB1, CNOT6, SMC1B, RPS15, RIBC2, LGR5, GP2, COPS7B, COPS6, RPL38, KRR1, ASPA, ACSL1, MRGPRF, SNX29, ZNF740, MRPS18C, ITFG2, HELQ, GTF2H3, EIF2B1
